Organism: Homo sapiens
Source: miEAA, miRPathDB GO Molecular function mature

microRNAs (2):
hsa-miR-8088, hsa-miR-6795-3p

microRNA set: voltage-gated cation channel activity
